Fatty Acid Synthase Inhibitor
Homo sapiens, Enrichr library MAGMA Drugs and Diseases

Set type: genes mapped to variants associated with a trait
Resource: https://github.com/nybell/drugsets/tree/main/DATA/GENESETS

Genes (9):
CYP2B6, CYP2C9, CYP2C19, TNF, CYP2D6, FASN, MPO, CYP1A2, CYP3A4
